Gene set: BL5123 (PAK2)
Species: Homo sapiens
Database: Harmonizome dataset NURSA Protein Complexes
Set type: protein complex
Association: protein-protein complex associations by identification of protein in complex recovered using IP-MS
Measurement: protein complex by immuno-precipitation followed by mass spectrometry

Genes (270):
DDX46 TRIM28 MAGED2 SMC1A TAF10 TUBB FNBP4 TUBA3E NACA TRAFD1 MYBBP1A MLH1 ARHGEF7 PCBP3 KIF11 ZZZ3 CAPNS1 DDX17 CCT7 GIT2 SP1 YWHAG RBM25 NELFB HSP90AB1
TAGLN3 U2SURP PSMD5 U2AF1 GAPDH PAK2 AIP UBA52 DCD TRIP13 WDR82 ELOA TKT PNN RACGAP1 FANCI ANXA2 HEATR5A DNM2 RBM15 CNOT1 DDB1 HDLBP ZBTB21 KPNA2
ENO3 NUMA1 ELAVL1 EIF4A3 POLD1 GREB1L MAD1L1 NONO BLM RFC4 API5 CCT2 HDAC2 MSH6 SEPTIN10 PRPF6 SMARCAD1 RCN1 DDX5 HSPA1B NOLC1 TOP2B PCBP2 PRDX6 EHBP1L1
PELP1 ATP6V1H EFTUD2 ACTG1 FUS RAVER1 TAF9 YEATS2 NCAPD3 HSPA8 TUBB2A PPP1R12A HNRNPK PARP1 ABCF3 CBX8 DDX23 ANAPC1 SMC4 DNM3 ALYREF RAD50 WTAP RPL19 RANGAP1
LDHB CLASP2 CHD8 ANKRD62 PRPF19 TCOF1 ARHGEF2 PNO1 YWHAB RPA1 HSPA6 MIDEAS HCFC1 NUP153 PPP1CB SLTM RBM39 EIF4G1 DDX3X MSH2 EIF2S1 HLTF SRRM1 EEF1A1 ARMC6
RPRD2 LRRN1 PIAS1 POLR2H HSP90AA1 TUBB4B GCC1 SKIC2 RIF1 MAD2L1 HSF2 STAT1 NCAPG EWSR1 PHF8 KIFC1 B3GLCT GIT1 RUVBL2 ALDOA TMPO PPIA VIM RBM10 SEPTIN2
HDAC1 ARF5 KHDRBS1 TOP1 ANXA1 POLR1B CKAP5 POLDIP3 HNRNPM EEF1A2 KIF14 POLR1E TBC1D20 USO1 SNRNP200 RANBP6 ARHGEF6 PTBP1 ELOC HNRNPU FEN1 HNRNPF EIF3F FBXO28 GTF2I
NAT10 PRPF8 PRDX1 NDRG1 DDX39A DSG1 NPM1 CCT5 TUBA1C RFC3 EIF4A1 GTF2IRD1 ENO1 RPA3 KIF23 HSF1 ATXN1L BAZ1B SMARCA5 TAF5 SMC3 HNRNPA1 MTA2 RPL11 CHTF18
DDX42 HSPA1L TARDBP CUL4B RFC1 TRIM21 ATXN10 SFPQ PMS2P3 CLASP1 XRCC5 ZFP64 SMARCA2 SMARCC2 IPO5 EEF1G UBA1 PRPF40A ANLN TUBB7P HSPA2 HNRNPA2B1 RFC2 PGK1 NUP155
MATR3 AHSA1 NSUN5 EIF4A2 POLR1A SNRPF ACTG2 WRNIP1 PDCD10 CPSF1 DIDO1 FIP1L1 DCTN1 PDS5A ATM SKP1 CCAR2 SYNCRIP PCBP1 GTF2H2 SCAF4 TLK2 PHGDH MKI67 SEPTIN9
TOP2A IQGAP1 SMARCA4 DDX3Y WAPL MED23 RPS8 TUBB6 XRCC6 UBTF RUVBL1 BTNL9 LMNA DSP POLR1C SCAF8 HSPA5 ABCF1 TRIM47 TPX2
